Transcription factor: FOXC2 (forkhead box C2)
Species: Homo sapiens
Database: ChEA3 tissue library, all tissues
Content: genes co-expressed with the factor in samples of this tissue

Co-expressed genes (300):
FN1, LOXL2, EHD2, CCN2, NTN4, CRIM1, ACTN1, FOXL1, LOX, LOXL1, AFAP1, TRAM2, FBN1, FSTL1, PXDN, LTBP2, CAV1, ITGA11, IGFBP7, CKAP4, TAGLN, SYDE1, CAVIN1, TPM4, LGALS1,
TUBB6, COL5A1, FOXD1, ARSJ, MYOF, ITGB1, ABI3BP, PARVA, BMP1, EFEMP2, WNT5B, FKBP10, CALD1, RCN3, ZNF469, MARVELD1, ITGA5, MICAL2, MYL9, FRMD6, COL4A2, SERPINH1, VASN, BDNF, FERMT2,
VEGFC, FBLIM1, LAMC1, MYH9, CCN1, TNFRSF12A, SPARC, SERPINE1, KIRREL1, STC2, BGN, PLOD1, MT1E, CALU, PDLIM7, CSPG4, MEDAG, COL1A1, COL6A1, DDR2, SCARF2, CD151, CLIC4, TGFB1I1, CREB3L1,
SPOCD1, PXDC1, GALNT10, NT5E, CDH13, LAMB1, P3H3, ADAMTS2, GNG12, THBS1, LTBP1, TPM2, NGF, CHPF2, SHC1, EXT1, PRSS23, BCAR1, CLMP, PVR, RAB11FIP5, ADAM9, HHIP, ENG, SMTN,
FHL2, CYB5R3, SEC24D, ADAMTSL1, LMO7, COL8A1, RRAS, TIMP2, ADAMTS12, FSTL3, MYO1C, FGF5, MXRA8, ITGBL1, MARCHF4, GALNT2, NIBAN2, CDC42EP1, ANXA2, RHOC, WNT5A, PCDHGB5, SCARA3, WDR1, PEAR1,
GAS6, CD59, LINC03040, KDELR3, LMNA, CDH11, COL5A2, SSC5D, NDST1, GLIS1, MRC2, SEC61A1, CAPN2, COL6A3, ANGPTL4, VCL, ECE1, SH3BP4, COL6A2, SMAD3, HSPG2, HEG1, ACTN4, CCDC80, MMP14,
FAM114A1, SPOCK1, GPC1, GPX8, CD248, FLNA, INHBA, DLC1, MMP2, PDCD1LG2, SLC12A4, LATS2, PRRX1, PALM2AKAP2, PDGFRB, RAI14, NID2, VIM, ANXA5, ITGA3, CD109, CHST3, FOSL1, POSTN, SRPX2,
CCND1, LASP1, EVC, ITGB5, CSRP1, CHSY3, POFUT2, NNMT, SSR3, PALLD, TGFBI, ZYX, RCAN1, EMILIN1, ABL1, GREM1, IGFBP6, HDLBP, TEAD1, SLC39A13, IGFBP4, TMEM184B, ANKRD52, JCAD, PLOD2,
COPZ2, EFEMP1, P4HA2, DAB2, C11orf24, PTPN14, OSMR, TGFB2, ARHGEF17, MCAM, ADGRA2, MT2A, INF2, ARHGAP23, DAPK3, ACAN, OXTR, PCOLCE, CCDC9B, DKK3, ATP8B1, WWTR1, RP11-779O18.2, LRRC59, RPS6KA2,
NEK7, FAM43A, EPHA2, MSRB3, KANK2, PFKP, LARP6, LAMB2, SEPTIN11, NID1, SH3RF3, EDIL3, CYTH3, SURF4, IFNWP19, GPR176, PIEZO1, ROBO4, BCAR3, ALDH1L2, PPP1R14B, P3H1, ITPRIP, EPS8, TRIOBP,
RARB, COL4A1, CDC42EP3, PHLDA3, GDF6, TAX1BP3, ADAMTS7, SELENON, HTRA1, PRRX2, MT1L, TNFRSF10D, SLC20A1, MAP4, AXL, ABLIM3, TLN1, MXRA7, ADAMTS1, PLOD3, PHLDA2, ACTG2, AMOTL2, RIN1, SLC39A7,
COL1A2, PDLIM4, SORBS3, EVA1A, MEGF6, FAM180A, SNAI2, KDELR2, GBE1, ATP2B4, UAP1, IL11, CHPF, ELN, GLIPR1, FKBP9, SELENOM, SYNJ2, RAB23, MFGE8, COLGALT1, RRBP1, UACA, SETD7, POFUT1
